Organism: Macaca mulatta
Source: Gene Ontology annotations
Aspect: biological process
Evidence codes: IEA electronic annotation

Genes annotated directly (1):
- PLEK (pleckstrin): involved in, IEA

GO term: regulation of cell diameter
Any process that modulates the diameter of a cell, the length of a line segment that crosses through the center of a circular section through a cell.
Identifier: GO:0060305
Parent terms: is a regulation of cell size
